# pyrroline-5-carboxylate reductase complex

Organism: Rattus norvegicus
Source: Gene Ontology annotations
Aspect: cellular component
Evidence codes: ISO sequence orthology

A protein complex which is capable of pyrroline-5-carboxylate reductase activity.

Genes annotated directly (1):
- Pycr1 (pyrroline-5-carboxylate reductase 1): part of, ISO

Identifier: GO:1902792
Parent terms: is a oxidoreductase complex
